# ENTPD1

Organism: Homo sapiens
Source: miEAA, NPInter mature

microRNAs (3):
- hsa-miR-142-3p
- hsa-miR-155-3p
- hsa-miR-331-3p
